PD005631
Homo sapiens, Probes & Drugs

Targets (9):
- CDK1 (cyclin dependent kinase 1): biochemical pActivity 6.62
- CCND1 (cyclin D1): biochemical pActivity 7.4
- CDK4 (cyclin dependent kinase 4): biochemical pActivity 7.4
- CCNB3 (cyclin B3): biochemical pActivity 6.62
- CCNE1 (cyclin E1): biochemical pActivity 7.7
- CCNE2 (cyclin E2): biochemical pActivity 7.7
- CCNB1 (cyclin B1): biochemical pActivity 6.62
- CDK2 (cyclin dependent kinase 2): biochemical pActivity 7.7
- CCNB2 (cyclin B2): biochemical pActivity 6.62
